cyclin D2-CDK4 complex
Homo sapiens, Gene Ontology annotations

A protein complex consisting of cyclin D2 and cyclin-dependent kinase 4 (CDK4). Cyclins are characterized by periodicity in protein abundance throughout the cell cycle. Cyclin-dependent kinases represent a family of serine/threonine protein kinases that become active upon binding to a cyclin regulatory partner.

Identifier: GO:0097129
Parent terms: is a cyclin-dependent protein kinase holoenzyme complex
Aspect: cellular component
Evidence codes: IEA electronic annotation; IPI physical interaction

Genes annotated directly (3):
- CCND2 (cyclin D2): part of, IPI PMID:11896535; IEA
- CDK4 (cyclin dependent kinase 4): part of, IPI PMID:11896535; IEA
- CDKN2D (cyclin dependent kinase inhibitor 2D): part of, IEA
